rno-miR-3068-3p
Rattus norvegicus, miRDB v6.0

Method: targets predicted by MirTarget, scored from 50 to 100; a score above 80 is most likely real

Predicted targets, score 80 to 90 (35):
Arid4a, Ark2n, Atad1, Btbd1, C2h1orf52, Canx, Ceacam3, Clasp2, Clmp, Colec10, Enpep, Fhip1a, Hccs, Ift20, Ikzf5, Itpr2, Kcnab1, Kifap3, Lrrfip1, Pabpc6, Pkd2, Ppp4r2, Ptprj, Qng1, Rln1,
Sec16a, Septin7, Tmprss11g, Tnfsf9, Tpd52l1, Ube2d3, Usp42, Vkorc1l1, Ywhaq, Zcchc8

Predicted targets, score 90 to 100 (13):
- Arln (allregulin)
- Ccng2 (cyclin G2)
- Dlgap1 (DLG associated protein 1)
- Foxq1 (forkhead box Q1)
- Kctd5 (potassium channel tetramerization domain containing 5)
- Mob4 (MOB family member 4, phocein)
- Pgm2l1 (phosphoglucomutase 2-like 1)
- Serpina9 (serpin family A member 9)
- Slco1a8 (solute carrier organic anion transporter family, member 1a8)
- Tmem81 (transmembrane protein 81)
- Tom1l1 (target of myb1 like 1 membrane trafficking protein)
- Ufm1 (ubiquitin-fold modifier 1)
- Wdr20 (WD repeat domain 20)

Transcript models since retired from RefSeq, score 80 or more (1):
NM_001105894
